Set: bone morphogenesis
Species: Danio rerio
Database: FishEnrichr library Phenotype GeneRIF Predicted zscore
Set type: genes predicted for the term from their co-expression with genes already linked to it

Genes (89):
- actc2 (actin, alpha, cardiac muscle 2)
- adgra2 (adhesion G protein-coupled receptor A2)
- akt2 (AKT serine/threonine kinase 2)
- angptl2b (angiopoietin like 2b)
- aqp8a.1 (aquaporin 8a, tandem duplicate 1)
- avpr1aa (arginine vasopressin receptor 1Aa)
- bmp10 (bone morphogenetic protein 10)
- cav1 (caveolin 1)
- cavin1b (caveolae associated protein 1b)
- cdh2 (cadherin 2, type 1, N-cadherin (neuronal))
- cdh5 (cadherin 5)
- cmlc1 (cardiac myosin light chain-1)
- creb3l2 (cAMP responsive element binding protein 3 like 2)
- dlx3b (distal-less homeobox 3b)
- dtnba (dystrobrevin, beta a)
- dusp6 (dual specificity phosphatase 6)
- ephb4b (eph receptor B4b)
- fgf3 (fibroblast growth factor 3)
- fgfrl1a (fibroblast growth factor receptor like 1a)
- flncb (filamin C, gamma b (actin binding protein 280))
- fn1a (fibronectin 1a)
- fzd2 (frizzled class receptor 2)
- gapdh (glyceraldehyde-3-phosphate dehydrogenase)
- gas6 (growth arrest specific 6)
- gata4 (GATA binding protein 4)
- gata5 (GATA binding protein 5)
- gata6 (GATA binding protein 6)
- gna12a (G protein subunit alpha 12a)
- gpib (glucose-6-phosphate isomerase b)
- heg1 (heart development protein with EGF like domains 1)
- hspb11 (heat shock protein, alpha-crystallin-related, b11)
- hspb7 (heat shock protein family B (small) member 7)
- il6st (interleukin 6 cytokine family signal transduce)
- ism1 (isthmin 1)
- itga5 (integrin subunit alpha 5)
- itgb1a (integrin subunit beta 1a)
- jag2b (jagged canonical Notch ligand 2b)
- jam3b (junctional adhesion molecule 3b)
- kank2 (KN motif and ankyrin repeat domains 2)
- kcnh6a (potassium voltage-gated channel subfamily H member 6a)
- kdr (kinase insert domain receptor (a type III receptor tyrosine kinase))
- krt8 (keratin 8)
- lama5 (laminin subunit alpha 5)
- lamb1a (laminin subunit beta 1a)
- lrrc39 (leucine rich repeat containing 39)
- ltbp3 (latent transforming growth factor beta binding protein 3)
- macf1a (microtubule actin crosslinking factor 1a)
- mcamb (melanoma cell adhesion molecule b)
- mef2ca (myocyte enhancer factor 2ca)
- mmp14b (matrix metallopeptidase 14b (membrane-inserted))
- mmp15b (matrix metallopeptidase 15b)
- msna (moesin a)
- msrb3 (methionine sulfoxide reductase B3)
- mustn1b (musculoskeletal, embryonic nuclear protein 1b)
- mvp (major vault protein)
- myh10 (myosin, heavy chain 10, non-muscle)
- mylk3 (myosin light chain kinase 3)
- myo18ab (myosin XVIIIA b)
- myo1cb (myosin Ic, paralog b)
- myo1ea (myosin IEa)
- nkx2-5 (NK2 homeobox 5)
- notch1b (notch receptor 1b)
- nppb (natriuretic peptide B)
- pard6gb (par-6 family cell polarity regulator gamma b)
- pgk1 (phosphoglycerate kinase 1)
- plod1a (procollagen-lysine, 2-oxoglutarate 5-dioxygenase 1a)
- plxnb2a.1 (plexin b2a, tandem duplicate 1)
- popdc2 (popeye domain cAMP effector 2)
- ppp2r3a (protein phosphatase 2, regulatory subunit B'', alpha)
- rbm24a (RNA binding motif protein 24a)
- rnf207b (ring finger protein 207b)
- rock2a (rho-associated, coiled-coil containing protein kinase 2a)
- sdc2 (syndecan 2)
- smad1 (SMAD family member 1)
- tbx20 (T-box transcription factor 20)
- tbx5a (T-box transcription factor 5a)
- tgfb2 (transforming growth factor, beta 2)
- tgfb3 (transforming growth factor, beta 3)
- tmem88a (transmembrane protein 88 a)
- tnnt2a (troponin T type 2a (cardiac))
- trim63a (tripartite motif containing 63a)
- trpv4 (transient receptor potential cation channel, subfamily V, member 4)
- unc45b (unc-45 myosin chaperone B)
- vclb (vinculin b)
- vdac2 (voltage-dependent anion channel 2)
- vgll4b (vestigial-like family member 4b)
- wwtr1 (WW domain containing transcription regulator 1)
- yap1 (Yes1 associated transcriptional regulator)
- zeb1b (zinc finger E-box binding homeobox 1b)
